# MP_ABNORMAL_FETAL_SIZE

Organism: Mus musculus
Source: MSigDB 2026.2.Mm, Mammalian Phenotype Ontology

anomalous proportions of a fetus compared to littermates (sensu Mus: from E14 through birth)

Members (236):
Abca12, Adam17, Aff3, Ahdc1, Akt1, Alkbh1, Amer1, Ank1, Ano6, Asap1, Atf4, Atg101, Atmin, Atp23, Atxn2l, Baiap2, Baz1b, Bicra, Birc6, Bmp7, Bmper, Brca2, Brd7, C3, Cacna1s,
Cadm1, Caprin1, Carm1, Casc3, Cbfa2t2, Ccdc8, Ccp110, Cdkn1c, Chat, Chd2, Cited1, Cited2, Cntrl, Col27a1, Col2a1, Cpap, Creb1, Csf2, Csnk1d, Ctdp1, Cul4b, Cxcr4, Daam1, Dgat2, Dgkd,
Dhfr, Dlg1, Dnm3os, Dph1, Dppa4, E2f3, E2f4, Eef2, Egfr, Ehmt1, Eif4b, Elovl1, Elovl4, Elp2, Emb, Eri1, Fbxw8, Fes, Fgf10, Fgf9, Fgfr2, Flnc, Fos, Foxc1, Foxj1,
Frs2, Fst, Fubp1, Gabpa, Gcn1, Ghr, Gjb2, Gjb5, Glg1, Gpc6, Grb10, Hells, Hemgn, Hgf, Hic1, Hlx, Hspa5, Igf2, Igf2bp1, Igf2r, Ihh, Impa1, Inf2, Ing5, Irs1,
Itgb1, Jak1, Kat2a, Kat6a, Kcnj13, Kdm2b, Kdm6b, Kidins220, Kif4, Kit, Kitl, Lama5, Lamc1, Larp7, Lgr4, Lifr, Lig4, Lin28a, Llgl2, Lmnb1, Lpar4, Lsr, Mad2l1bp, Mad2l2, Maea,
Mapk6, Mcm3, Med31, Meg3, Meis2, Mest, Met, Mgat2, Mia3, Mir92-1, Mmachc, Mnt, Mnx1, Morf4l1, Myc, Mycn, Mymx, Nabp2, Nedd4, Nfib, Nipbl, Nkx2-1, Nmnat2, Nog, Nosip,
Nova1, Nprl3, Nsd2, Nxn, Oga, Ola1, Otud6b, Pak1ip1, Patz1, Pax6, Pdgfa, Pdgfra, Pdpn, Pds5a, Pgap1, Phf20, Phlda2, Pign, Pknox1, Plagl1, Plk2, Plod2, Plxnd1, Pogz, Pole3,
Pole4, Polr2a, Pomgnt2, Pon3, Ppard, Pptc7, Prl7b1, Psen1, Psmf1, Ptch1, Pth1r, Ptp4a2, Raf1, Rb1, Rec8, Rgcc, Rnaseh2a, Rxra, Safb, Samd1, Scrib, Senp1, Shh, Sin3b, Ski,
Slc17a6, Slc38a4, Slc43a2, Slc52a3, Slc7a7, Smarcad1, Smc6, Smg9, Sod2, Sp2, Ssr1, Ssr3, Stac3, Stag1, Stx1a, Sucla2, Suco, Surf1, Synb, Terc, Tex19.1, Thoc2, Tmem94, Tnip1, Tnnt3,
Trim71, Trip11, Trp63, Trpm6, Vangl2, Vcan, Wbp11, Wdfy3, Wiz, Ybx1, Zswim8

Exact source: MP:0004198
